# Fanconi anemia complementation group U

Organism: Rattus norvegicus
Source: Alliance of Genome Resources disease annotations
Evidence codes: IEA electronic annotation

A Fanconi anemia that has material basis in homozygous mutation in the XRCC2 gene on chromosome 7q36.

Associated genes (1):
- Xrcc2 (X-ray repair cross complementing 2): implicated via orthology, IEA based on XRCC2 (Hsa)

Identifier: DOID:0111085
Synonyms: Fanconi anemia of complementation group U; FANCU
Parent terms: is a autosomal recessive disease; is a Fanconi anemia
